# SDC1

Organism: Homo sapiens
Source: Enrichr library BioPlex 2017
Set type: proteins that physically interact with the named protein or belong to its complex
Resource: http://bioplex.hms.harvard.edu/

Genes (32):
FGF2, FTO, AHNAK, PTPRG, OCLN, FBXO46, EEPD1, NCAM1, RAP2A, HMGCS1, CSNK1G2, CCNY, GNAZ, VANGL1, GMEB1, RRAS, CSNK1G3, GMEB2, GNB4, EFR3A, DHRS2, AMPD2, EPHA2, PARP2, FARP1,
PRRC1, ZFTRAF1, CTH, RFTN1, ARVCF, HRAS, PRDM10
